Organism: Homo sapiens
Source: Enrichr
Each entry lists genes read from a pathway figure of a published paper.

PMC6409899 F3: RNH1, SETX, FANCM, FANCD2, BRCA1
PMC3937046 F7: TH, PROX1, PAX6, OTX2, ISL1
PMC6292965 F9: CASP9, MMP2, BAD, BAX, CASP3, PDK1
PMC5771206 F6: FABP3, FABP4, CPT2, LPL, THRSP
PMC6410766 F8: SRC, EGF, FFAR1, AKT2, FFAR4, HBEGF, EGFR
PMC6411369 F7: PCNA, MMP2, SMURF1, MMP9, MTOR
PMC6411824 F1: MAF, RXRA, KEAP1, CUL3, RAC3, RBX1-PS, RBX1
PMC6412216 F5: CD4, TBK1, IRF3, CGAS, IFNAR1
PMC6412296 F1: XIAP, BAX, FADD, BID, MCL1
PMC6905007 F2: PKM, ZBTB7A, TIGAR, SCO2, FAS, BCL2, PFKP
PMC6412627 F3: IRS1, INSIG2, SCAP, RICTOR, MTOR
PMC6412771 F2: NAMPT, AFMID, QPRT, KYNU, KMO, NADSYN1
PMC6412864 F2: XBP1, LAMP2, LAMP1, LAMP3, ATF4
PMC6412963 F1: ABCG8, ABCA1, NPC1L1, ABCG5, LDLR
PMC5145311 F2: CTSB, TLR2, AIM2, NLRP7, NLRP3, LTA, NLRC5
PMC6414514 F4: PARG, NUDT9, MACROD2, MACROD1, NUDT16, MTOR, NUDT5
PMC2894370 F4: RHEB, VHL, PTEN, TSC2, HIF1A, MTOR
PMC6415318 F7: ABCG8, HMGCR, CYP7A1, ABCG5, LDLR, ACAT3, ACAT2
PMC6415584 F1: PC, PCX, IDH2, FAS, GLS, HK2
PMC6415732 F2: RHEB, ATG101, BAX, ATM, ULK1, ATG13
PMC6416297 F1: BHMT, MTHFS, MET, MTR, MTHFSL, GNMT, TYMS, DHFR
PMC6416842 F1: MTRR, CBS, BHMT, MTHFR, MTR
PMC6417013 F1: MTHFD2, STAT3, SHMT2, SHMT1, MTHFR
PMC6418414 F1: TRIM62, COIL, SYK, CARD9, BCL10, TNF, RELB, MALT1
PMC6421413 F8: RELA, CYLD, SHARPIN, CD40, OTULIN, SPATA2
PMC6421779 F1: PAN3, PAN2, DROSHA, DGCR8, RAN
PMC6423002 F1: SOX2, ULK1, NANOG, SOX21, MTOR
PMC6423135 F5: BAD, TRAF6, FRS2, GRB2, SHE
PMC6423448 F1: LATS2, LATS1, TAFAZZIN, MST1, NF2, SAV1
PMC6423516 F2: LYN, ATG16L1, TFEB, ULK1, ATG5, ATG13, ATG12
PMC6423593 F6: PLN, BCR, CAV3, CAV2, CD38, MCU
PMC6424728 F1: EGF, CXCR2, TAFAZZIN, EGFR, CXCL5
PMC6424867 F6: TLR2, MYD88, MAVS, MAL, IRF3, IRAK1, IRF7, TLR6
PMC6425516 F1: RXRA, DR1, PPARA, CPT2, CD36, SIRT1
PMC6425566 F3: ATF2, EGR1, PARP1, SIRT1, GRSF1
PMC6425834 F2: MYD88, TBK1, TRAF6, IRF3, TRAF3, CD14, TLR4
PMC6428898 F3: RET, DBF4, MRC1, SOST, PPIE
PMC6429030 F2: TLR2, IL4, IFNL3, IL10, IL6, IFNL2, STAT3, IL6ST
PMC5834423 F1: IRS1, IRS2, KRAS, GRB2, PDK1, FOXO1
PMC7281113 F2: VCAN, BAD, PCDH10, CDH1, KRT8, PTEN, GATA3

Collection: PFOCR Pathways 2023
